transcription preinitiation complex
Sus scrofa, Gene Ontology annotations

A protein-DNA complex composed of proteins binding promoter DNA to form the transcriptional preinitiation complex (PIC), the formation of which is a prerequisite for transcription.

Identifier: GO:0097550
Synonyms: DNA-templated transcriptional preinitiation complex; transcriptional pre-initiation complex; transcriptional preinitiation complex
Parent terms: is a protein-DNA complex
Aspect: cellular component
Evidence codes: IBA biological aspect of ancestor; IEA electronic annotation

Genes annotated directly (3):
- BRF1 (BRF1 RNA polymerase III transcription initiation factor subunit): part of, IBA
- BRF2 (BRF2 RNA polymerase III transcription initiation factor subunit): part of, IBA
- ERCC3 (ERCC excision repair 3, TFIIH core complex helicase subunit): part of, IBA

Genes annotated directly: part of, IEA (9):
- RPRD1B (regulation of nuclear pre-mRNA domain containing 1B)
- RPRD1A (regulation of nuclear pre-mRNA domain containing 1A)
- GTF2A1 (general transcription factor IIA subunit 1)
- GTF2H3 (general transcription factor IIH subunit 3)
- TAF10 (TATA-box binding protein associated factor 10)
- RECQL5 (RecQ like helicase 5)
- POLR2M (RNA polymerase II subunit M)
- RPAP2 (RNA polymerase II associated protein 2)
- RPRD2 (regulation of nuclear pre-mRNA domain containing 2)
